WEE1 (WEE1 G2 checkpoint kinase)
Homo sapiens, KEA3, BioGRID 2021 library

Content: binding partners from BioGRID

Interacting proteins (86):
- ACACA (acetyl-CoA carboxylase alpha)
- ADA (adenosine deaminase)
- ARRB2 (arrestin beta 2)
- ATAD5 (ATPase family AAA domain containing 5)
- ATRX (ATRX chromatin remodeler)
- BCR (BCR activator of RhoGEF and GTPase)
- BLM (BLM RecQ like helicase)
- BRCA1 (BRCA1 DNA repair associated)
- BRD4 (bromodomain containing 4)
- BRPF3 (bromodomain and PHD finger containing 3)
- BRSK2 (BR serine/threonine kinase 2)
- BTRC (beta-transducin repeat containing E3 ubiquitin protein ligase)
- CBY1 (chibby 1, beta catenin antagonist)
- CCNYL1 (cyclin Y like 1)
- CDC6 (cell division cycle 6)
- CDC73 (cell division cycle 73)
- CDCA3 (cell division cycle associated 3)
- CDK1 (cyclin dependent kinase 1)
- CDK12 (cyclin dependent kinase 12)
- CDKN1B (cyclin dependent kinase inhibitor 1B)
- CECR2 (CECR2 histone acetyl-lysine reader)
- CEP350 (centrosomal protein 350)
- CGN (cingulin)
- CHEK1 (checkpoint kinase 1)
- CHEK2 (checkpoint kinase 2)
- CNBP (CCHC-type zinc finger nucleic acid binding protein)
- CRK (CRK proto-oncogene, adaptor protein)
- CSNK1A1 (casein kinase 1 alpha 1)
- CSNK2A1 (casein kinase 2 alpha 1)
- CSNK2B (casein kinase 2 beta)
- DENND4C (DENN domain containing 4C)
- DHFR (dihydrofolate reductase)
- EEF2 (eukaryotic translation elongation factor 2)
- ERRFI1 (ERBB receptor feedback inhibitor 1)
- FBXO38 (F-box protein 38)
- FBXW11 (F-box and WD repeat domain containing 11)
- FBXW7 (F-box and WD repeat domain containing 7)
- FH (fumarate hydratase)
- FZR1 (fizzy and cell division cycle 20 related 1)
- GATA3 (GATA binding protein 3)
- HSP90AA1 (heat shock protein 90 alpha family class A member 1)
- IMPDH1 (inosine monophosphate dehydrogenase 1)
- ING4 (inhibitor of growth family member 4)
- KCTD3 (potassium channel tetramerization domain containing 3)
- KDM5C (lysine demethylase 5C)
- KIF13B (kinesin family member 13B)
- MCM2 (minichromosome maintenance complex component 2)
- MCM4 (minichromosome maintenance complex component 4)
- MTOR (mechanistic target of rapamycin kinase)
- MUS81 (MUS81 structure-specific endonuclease subunit)
- MYC (MYC proto-oncogene, bHLH transcription factor)
- NEDD4 (NEDD4 E3 ubiquitin protein ligase)
- NUP160 (nucleoporin 160)
- PAXIP1 (PAX interacting protein 1)
- PCBP1 (poly(rC) binding protein 1)
- PIK3R1 (phosphoinositide-3-kinase regulatory subunit 1)
- PIN1 (peptidylprolyl cis/trans isomerase, NIMA-interacting 1)
- PLK1 (polo like kinase 1)
- RB1 (RB transcriptional corepressor 1)
- RRM2 (ribonucleotide reductase regulatory subunit M2)
- RUSC2 (RUN and SH3 domain containing 2)
- SFN (stratifin)
- SKP2 (S-phase kinase associated protein 2)
- SMAD4 (SMAD family member 4)
- SMURF1 (SMAD specific E3 ubiquitin protein ligase 1)
- SPAG9 (sperm associated antigen 9)
- SPTBN1 (spectrin beta, non-erythrocytic 1)
- TNIP2 (TNFAIP3 interacting protein 2)
- TOP1 (DNA topoisomerase I)
- TOP2A (DNA topoisomerase II alpha)
- TOP3A (DNA topoisomerase III alpha)
- TRIM25 (tripartite motif containing 25)
- TRIM66 (tripartite motif containing 66)
- TTN (titin)
- TUBA1A (tubulin alpha 1a)
- USP15 (ubiquitin specific peptidase 15)
- VIM (vimentin)
- VIRMA (vir like m6A methyltransferase associated)
- WDFY3 (WD repeat and FYVE domain containing 3)
- WEE1 (WEE1 G2 checkpoint kinase)
- WRN (WRN RecQ like helicase)
- XPO1 (exportin 1)
- XRCC3 (X-ray repair cross complementing 3)
- YEATS4 (YEATS domain containing 4)
- YWHAB (tyrosine 3-monooxygenase/tryptophan 5-monooxygenase activation protein beta)
- YWHAQ (tyrosine 3-monooxygenase/tryptophan 5-monooxygenase activation protein theta)
